Organism: Homo sapiens
Source: DGIdb

Targets (9):
- HTR2A (5-hydroxytryptamine receptor 2A): TdgClinicalTrial
- HTR2B (5-hydroxytryptamine receptor 2B): TdgClinicalTrial
- HTR2C (5-hydroxytryptamine receptor 2C): TdgClinicalTrial
- HTR3A (5-hydroxytryptamine receptor 3A): inhibitor; ChEMBL, TTD
- HTR3B (5-hydroxytryptamine receptor 3B): inhibitor; ChEMBL
- HTR3C (5-hydroxytryptamine receptor 3C): inhibitor; ChEMBL
- HTR3D (5-hydroxytryptamine receptor 3D): inhibitor; ChEMBL
- HTR3E (5-hydroxytryptamine receptor 3E): inhibitor; ChEMBL
- HTR4 (5-hydroxytryptamine receptor 4): agonist; ChEMBL, GuideToPharmacology, TTD, TdgClinicalTrial

Compound: RENZAPRIDE
